S100A11
Homo sapiens, Harmonizome dataset Pathway Commons Protein-Protein Interactions

S100 calcium binding protein A11. The protein encoded by this gene is a member of the S100 family of proteins containing 2 EF-hand calcium-binding motifs. S100 proteins are localized in the cytoplasm and/or nucleus of a wide range of cells, and involved in the regulation of a number of cellular processes such as cell cycle progression and differentiation. S100 genes include at least 13 members which are located as a cluster on chromosome 1q21. This protein may function in motility, invasion, and tubulin polymerization. Chromosomal rearrangements and altered expression of this gene have been implicated in tumor metastasis. [provided by RefSeq, Jul 2008] (NCBI Entrez Gene Database, 6282)

Link: http://www.ncbi.nlm.nih.gov/gene/6282
Set type: interacting protein
Association: protein-protein associations from low-throughput or high-throughput protein-protein interaction data
Measurement: association by data aggregation

Genes (820):
PGRMC1, CLN6, RPS3, ATP5F1A, MCM3, DNAJA3, HSPBP1, SLC25A19, RPS18, S100A6, ATF2, RCBTB1, NACA, ITGA2, VAPA, HSP90AB1, NUDT21, UBE2F, ELAVL1, WDR11, HSD17B10, TMX1, SUPT16H, RPL27, ACADVL,
GTF3C5, KRT77, LAGE3, HNRNPK, DNAJA2, SEC23A, CLIC1, SEC24C, G3BP1, RAB1B, HNRNPU, TNRC6B, MYO1B, EFTUD2, DDX17, MYO1D, C1QBP, RAB35, CCT4, HNRNPUL1, NXF1, HEATR1, H4C6, H2AC4, HSPA1L,
CS, MYH9, ATP2A2, PRDX6, SSBP1, ATP2A3, FAF2, RALB, SNRPC, VAMP8, THOC2, RPLP0, RBM14, CKAP4, PSMD3, CANX, H1-10, XPO1, PSMB2, DNAJA4, GATAD2A, TMEM33, NAP1L1, PDIA3, GLS,
DNAJB1, KRT7, TM9SF1, PPP2R1A, VCP, FAR1, AMPD1, HNRNPAB, ALDOA, TIMM13, S100B, HAX1, ERP29, S100A16, HNRNPA1, PFN2, TUBB4B, WDR6, KRT13, HNRNPC, RPN1, DUT, SHC1, PLP2, PCBP2,
SLC35F6, SNRPD2, PPIF, AGK, COPA, ACTB, UBC, RPS16, HSPD1, EIF3B, SDHA, SNRPF, CD9, ENO2, NIPSNAP1, TPM4, EWSR1, DSC2, NUP88, EEF2, RPS14, POLR2A, EGFR, CALR, MICOS13,
AHCY, DDX21, SEC61A1, DSP, SRSF1, PRMT5, LAMP1, MTHFD2, RCC2, RUVBL1, IST1, RAB7A, HSPH1, LGALS3BP, ALYREF, SRSF7, SLC25A4, GSN, ALDH3A2, CDC5L, RAB2A, CDK1, SF3B3, COPG2, FUBP1,
NUCLEOLIN, HBA2, YWHAQ, RO60, RPL22, CBR3, ATP6V1E1, AP1G1, ATXN10, TMED10, TOMM22, PLS3, LYPLAL1, KPNA2, WDR45B, MOV10, LDHA, CTNNA1, GGH, ENO1, FLCN, NDUFA8, EMD, LDHB, HSP90B1,
PRPF39, PRDX4, HADHA, SDF4, DDX6, RFC3, CCT3, PCNA, ACADM, RPL18, EPDR1, MYDGF, CCT5, HNRNPH2, ANK2, BSG, CTSA, DSG1, RPN2, PSMA6, TBC1D2B, RPS23, CCT8, TMOD3, H1-4,
ANXA4, PKP4, GCN1, GABARAP, MAIP1, S100A10, RPS24, STAM, MBD3, AGL, NBR1, HUWE1, CYP2C8, ATP5PO, MDM2, ACTA2, KRT10, U2AF2, CCT6A, OAT, ARF4, PGAM1, POLDIP2, CRKL, RPL10L,
FOXK2, PPP6R3, KRT75, POF1B, LETM1, SNRPG, SERPINB2, TRAFD1, ANXA1, BANF1, FLOT1, RPL8, SSR4, SLC25A10, SLC25A6, ITGB4, CDCP1, ATP5F1C, HNRNPA2B1, PHGDH, ACTN1, ATP5F1B, KRT2, CSE1L, OSBPL8,
BUB3, PPP2R5C, BCAP31, SEC24A, EEF1B2, DDX39B, PABPC4, DNAJB11, TACSTD2, RBMXL2, NME2P1, TMEM160, HSPA4L, PSMC2, BCAR1, RPS4X, IGHM, ANXA5, YWHAG, SFPQ, EZR, P4HB, VDAC2, PFN1, GYS1,
RANBP6, RPL30, CEPT1, SERPINB3, PRMT1, HK1, PRDX1, GRPEL1, ALB, HSPA4, PTPN1, RBBP7, HNRNPL, SDHB, KRT6B, SLC2A1, VTI1B, PABPC1, TFG, KRT24, KRT14, EIF4A1, TGM1, PKP1, TRIM29,
ATP6V1A, NIF3L1, LMNA, CLTC, TXNDC5, MTA2, RPL15, PAICS, RPL23A, PRPH, SERPINH1, CD63, SLC25A13, TIAL1, SMC4, LARS1, ATP6V1B2, KRT18, RPL6, HNRNPH3, LGMN, RPL7, FASN, WDR77, PPP2R2B,
IARS1, RPL13A, TUBB2B, SLC25A3, CALU, ATP5MK, ATG7, RPL19, TXN, CCDC85C, CPSF6, FNIP1, PDIA6, GFAP, CSTB, UBA52, EIF5A, GLUD1, PRDX2, SERPINA3, TOMM70, SNRPE, GTF3C6, CHMP4B, NCSTN,
FLNA, SPTLC1, ATP6V1B1, S100A9, KHSRP, PRPF8, NCOA7, RHBDD2, LZTR1, APOBEC3B, SSB, PRKCI, RBBP4, SLC25A1, YWHAB, ATG3, VAMP7, F7, KDELR2, TRIM21, H2BC7, PLEC, XPO5, RAB39A, CHMP5,
AIFM1, TIMMDC1, HSPA7, ERO1A, PI4KA, RPL4, MYO3B, KRT76, CAPZB, AGO2, MYBBP1A, COLGALT1, FH, SRRT, RCN2, GSTP1, PRPF38B, TUBB, NEDD4, RPL12, SNRPD3, ACOX1, COXFA4, MITD1, PPP6C,
CDK4, TIMM23, ATP6V0A1, PIP, FASTKD4, IPO5, FLG2, SEC61B, KRT6A, TUBA1A, PSMD2, RUVBL2, PGK1, NUP214, PPIB, GTF3C3, MAGED1, IFIH1, HSD17B4, CHMP3, DPM1, RPS19, TFRC, EIF3H, IGHG2,
PEX19, RHOC, FSCN1, SLC3A2, FLNB, EIF5A2, RPL7A, SPTBN1, ERBB2, SLC25A21, U2SURP, RPL11, NUP93, HIGD1A, PXN, FHL2, IGKV1-5, RBM34, CBLB, SLC25A33, DARS1, RAB22A, CAD, JUP, ALDH9A1,
DHX9, CHMP1A, SSR1, KEAP1, PGAM2, YAE1, ESYT2, SRSF3, RPS13, SAMHD1, TARS2, RTN4, RPLP1, SEC22B, TCP1, SRP14, PWP1, XRCC6, PCBP1, PRDX3, HPRT1, CYB5R3, SNRPD1, ATP6V1G1, TIMM50,
KBTBD6, CAP1, ACOT8, TAF15, SRSF5, HSP90AA1, TF, SERPINB13, IMMT, RSL1D1, ATP1A1, MDH2, EEF1A2, CHD4, TUBA1B, BAG2, HSD17B12, GABARAPL2, CHMP2B, EIF2B3, HSPA1B, TUBB6, RAB2B, PHB2, NPM1,
RPS10, DDX3X, EXOSC9, NME1, UBB, FKBP8, CFL1, RPL14, MTHFD1, SLC39A7, CTNNB1, EPB41, SERPINB4, H2BC13, LSM2, GNB2, SSR3, GBA1, CIRBP, RPLP2, KPNB1, HSPA9, PELO, SHMT2, SDF2L1,
ANXA3, RPS17, SLC16A1, PKP2, NUP210, C18orf32, HNRNPA3, HYOU1, KRT3, LRRC59, HADHB, TMPO, CTTN, DCD, VIM, ALG1, IGF2BP3, PPIA, HSPA5, STAT2, CTSD, MARS1, LETM2, BASP1, CLPP,
S100A2, YWHAZ, SMC3, RPL29, NUDT1, RPS7, AHNAK, CYC1, RRAS, ILF3, IGBP1, NUP205, CLPX, NSMAF, H2BC21, OSGEP, PLBD1, MGME1, CBL, MATR3, PPP2R5E, RTCB, RPL10A, GAPDH, MCM5,
TRIM28, BRIX1, HNRNPF, RPS5, LYAR, MLF2, BCKDHA, RPL23, TRA2A, TUBB3, SPTAN1, RPL36, DOK1, VDAC3, KRT82, STIP1, GCDH, HSP90AA2P, RBM39, RAB15, HNRNPD, APMAP, RPS6, PPP2CA, SQOR,
ASPH, S100A8, TPI1, PCBD1, DDX1, SQSTM1, ATP5MF, DLD, SLC7A5, RPL24, USP7, CYCS, KARS1, EPHA2, EPPK1, RPL21, EEF1G, TECR, UBE2S, STX8, YWHAE, CARM1, CALML5, VTN, EPHB4,
DES, MARCKS, HSPB1, ATP6V1H, QPCT, TPM3, FTH1, RPS27, GABARAPL1, WBP2, FANCI, EEF1A1, DGAT2L7P, SFXN1, PSMC3, ALDH2, RAB1A, PKM, PTK2B, SCO2, ELOC, PSMC5, VHL, HDLBP, CD44,
STT3A, DNAJA1, LGALS7B, GTF3C1, CALM1, ITGB1, CCT2, FUS, DNAJC10, NEK9, TMEM192, MAT2A, MAGED2, TACC1, PRRC2C, CDIPT, KRT5, GYG1, EEF1D, TIMM9, RPS2, HNRNPDL, RARS1, STBD1, ANXA7,
ARF1, TEX10, CYP4Z2P, CUL3, CAV1, SEC24B, HNRNPR, SLC25A11, PSMB1, SLC25A22, RPTN, SNRPB, TUBA1C, KRT1, NIPSNAP2, EFNB1, SLC25A12, PTK2, PRDX5, TRAF6, DHX30, PSMB5, TUBB4A, HACD3, XRN2,
ILF2, FTSJ3, FOXK1, GPC6, CTNND1, IPO7, TPM1, DAZAP1, IGF2BP1, IMPDH2, ACTBL2, AKAP8L, TUBB1, GNB1, HNRNPH1, GART, TIA1, ERP44, TUBA4A, KRT16, PTBP1, TENM3, ECH1, DLAT, HSPA8,
SCARB2, RPL13, AHSG, TNK2, SNRNP70, HSPE1, DDOST, SLC1A5, EPRS1, STUB1, ANXA2, ATP6V1D, ATP5MG, RDX, PLOD1, SFN, DHX15, UQCRC2, HNRNPM, KRT9, STAT3, PABPN1, RBBP6, CDC42EP1, XPOT,
ATG4B, AURKB, SYNCRIP, GRWD1, BCAR3, SRPRB, ADRM1, MAD2L1, POLR2H, CLTCL1, PLOD3, GLUD2, RPS8, SNRNP200, LAMP2, STAT1, RPS20, MYL6, UQCRC1, TP53, GTF2I, TAGLN2, HLA-B, VDAC1, DDB1,
ECPAS, CTPS1, KRT8, MIF, PRPF19, FAM91A1, YES1, KRT4, PHB1, PDIA4, DDX5, HSPA6, PRKDC, GANAB, MYOF, CAT, SLC25A5, RPL5, GRB2, H1-2, CHMP1B, TRAP1, COPB1, RPS9, ATP6V1C1,
YTHDC2, AGO1, DNAJC5, KRT6C, STOM, RAB11A, RAB33B, KRT17, DNAJC13, MTA1, TOP1, ALDOC, RPL31, IRS4, KYAT3, RPL3, LAMTOR1, RAB14, EIF3I, SERBP1
